vesiculobullous skin disease
Homo sapiens, Harmonizome dataset DISEASES Curated Gene-Disease Association Evidence Scores

Set type: disease
Association: gene-disease associations by integrating evidence from manual literature curation
Measurement: association by literature curation

Genes (15):
LAMB3, COL7A1, ITGB4, ITGA6, COL17A1, ITGA3, DSP, KRT5, CD151, PLEC, LAMA3, KRT14, LAMC2, EXPH5, DST
